intestinal schistosomiasis
Drosophila melanogaster, Alliance of Genome Resources disease annotations

A schistosomiasis that involves parasitic infection of the intestine caused by Schistosoma mansoni, Schistosoma intercalatum or Schistosomiasis japonicum. The symptoms include fever, cough, abdominal pain, diarrhea, hepatosplenomegaly, colonic polyposis with bloody diarrhea and eosinophilia.

Identifier: DOID:0050597
Synonyms: intestinal schistosomiases
Parent terms: is a schistosomiasis; is a intestinal disease
Evidence codes: IEA electronic annotation

Associated genes (1):
- hh (hedgehog): marker via orthology, IEA based on IHH (Hsa)
